Organism: Drosophila melanogaster
Source: FlyBase phenotype annotations (phenotypic class, or the anatomical structure affected)
Further genes annotated only to more specific terms: 729

Genes whose perturbation gives this phenotype (237):
- mfs(2)350: mfs(2)350<1> PMID:6777425
- Kap-alpha3: l(3)S033513<S033513> PMID:10882518
- RpS2: RpS2<P> PMID:7982558; RpS2<P> (adult stage) PMID:26807849; RpS2<PRTT> PMID:7982558
- mir-184: mir-184<Δ> PMID:19619497
- sax: sax<4> (germline clone) PMID:8625842; sax<5> PMID:8625842; sax<ΔIC.1.hs> PMID:8625842
- Nedd8: Nedd8<unspecified> (germline clone) PMID:12737805
- rn: rn<X49> PMID:2496007; rn<13-1>; rn<7> PMID:2496007; 6 more
- sty: sty<Δ5> (germline clone) PMID:10089881; sty<S73> (germline clone) PMID:10089881
- arm: arm<1> (germline clone) PMID:15024404
- Rack1: Rack1<1.8> (germline clone) PMID:17584887
- fs(3)A16: fs(3)A16<6-240> PMID:4363796
- pag: pag<S026332> PMID:15704116
- PAPLA1: PAPLA1<1> PMID:28422159
- Past1: Past1<60-4> PMID:19174465; Past1<110-1> PMID:19174465
- sim: sim<J1-47> PMID:12221007
- vas: vas<7> PMID:9521910; vas<PH165> PMID:9521895; vas<PH165> PMID:15280213; 1 more
- didum (dilute class unconventional myosin): didum<KG04384> (germline clone, maternal effect); didum<154> (germline clone, maternal effect)
- CSN8: CSN8<50-2> (germline clone) PMID:18298797
- Nemp: Nemp<RR1> (P-stage) PMID:32923640; Nemp<RR1> (adult stage) PMID:32923640
- fs(1)261EL: fs(1)261EL<261EL> PMID:11156616
- fs(1)192 (female sterile (1) 192): fs(1)192<192> PMID:11156616
- mod(mdg4) (modifier of mdg4): mod(mdg4)<neo129> PMID:10790390
- hyd: hyd<1> PMID:402295
- Su(z)12: Su(z)12<4> (germline clone) PMID:23932903
- BicD: BicD<H1> PMID:11254350; BicD<H3> PMID:11254350; BicD<r> PMID:8026332; 3 more
- hop (hopscotch): hop<T-r7> PMID:7729418
- wdp (windpipe): wdp<KO.ΔCDS> PMID:36897575
- Inx2: Inx2<FA42> PMID:22001874
- Oga (O-GlcNAcase): Oga<del.1> PMID:26957542
- lz: lz<46> PMID:13478080; lz<1> PMID:13478080; lz<g> PMID:13478080; 13 more
- RpS5b: RpS5b<G5346> PMID:31551467
- crm: crm<5> PMID:4631596; crm<7> PMID:4631596; crm<7> PMID:9310333
- Brca2: Brca2<KO> PMID:30207912
- stl: stl<8-1204> PMID:4363796
- PDZ-GEF: PDZ-GEF<unspecified> PMID:16399083
- Chsy: Chsy<2> PMID:37694610
- pelo: pelo<PA13> PMID:26124316; pelo<1> PMID:7588080
- Bx: Bx<7> PMID:25396431
- brn (brainiac): brn<228> PMID:11156616
- MAN1: MAN1<Δ81> PMID:18723885
- alpha-Cat: α-Cat<1> (somatic clone) PMID:22266901
- Fs(3)Ava (Female sterile (3) Avar): Fs(3)Ava<1> (maternal effect) PMID:2499514
- park: park<25> PMID:26035866; park<25> PMID:21383066; park<P23> PMID:20869429; 1 more
- fu: fu<38> PMID:3803719; fu<39> PMID:1551578; fu<39> PMID:3803719; 6 more
- asun: asun<d93> PMID:24333177
- da: da<2> PMID:8149916; da<s22> PMID:8149916
- orb: orb<F343> PMID:11809824; orb<F343> PMID:10525352; orb<mel> PMID:12456666; 2 more
- PGRP-LB: PGRP-LB<Δ> (adult stage, conditional) PMID:29398649
- Cyp6t3: bb<flex-2> (germline clone) PMID:10556072
- sip: sip<2> PMID:11973305; sip<1> PMID:11973305; sip<3> PMID:11973305
- glob1: glob1<KG06649> PMID:27503269
- Sxl (Sex lethal): Sxl<f4> PMID:8062458; Sxl<f5>; Sxl<f5> PMID:8076518; 19 more
- fcl: fcl<1C> (germline clone) PMID:1551578; fcl<G26> (germline clone) PMID:1551578
- fbl: fbl<1> PMID:19602483; fbl<1>
- Ppcs (Phosphopantothenoylcysteine synthetase): Ppcs<1> PMID:18759961
- mTor: mTor<E161K> PMID:16219781; mTor<W1251R> PMID:16219781; mTor<A948V> PMID:16219781; 1 more
- Panx: Panx<g2> (adult stage) PMID:26494711; Panx<g1> (adult stage) PMID:26494711
- chb: chb<EP3515> PMID:10899121; chb<S068607> (maternal effect) PMID:10747094; chb<6> PMID:12538517; 1 more
- sima: sima<KG07607> PMID:19966858
- qui: qui<2> PMID:8111838
- Lmx1a: Lmx1a<Δ1> (adult stage) PMID:29615466; Lmx1a<Δ1> (pupal stage) PMID:29615466
- cue: cue<2> PMID:8244010
- piwi: piwi<06843> PMID:30648969
- Nup44A: Nup44A<Δ15> PMID:36577058; Nup44A<Δ15> PMID:27166823
- vnc: vnc<14>; vnc<2>
- fng: fng<52> PMID:11493544; fng<2> PMID:11493544
- mio (missing oocyte): mio<2> PMID:27166823; mio<ko2> PMID:36577058
- Dyro: Dyro<Δ6> PMID:40891079
- Gcna: Gcna<KO> PMID:31839537
- enc: enc<BB129>
- CG44249: miso<null> PMID:40169226
- anne: anne<MB01559> PMID:28550012
- Ae2: Ae2<2> PMID:31071312; Ae2<1> PMID:31071312
- trem: trem<f05981> PMID:21383963
- phtm: phtm<16C> PMID:1551578; phtm<EH603b> PMID:1551578; phtm<EH740b> PMID:1551578; 1 more
- fs(1)60: fs(1)60<60> PMID:11156616
- Blm: Blm<N1> (adult stage) PMID:22183041
- fs(1)137a: fs(1)137a<137a> PMID:11156616
- sx: sx<1> PMID:28305057
- chico: chico<1> PMID:22264732; chico<1> PMID:15890189
- ovo: ovo<D1rv22> (adult stage) PMID:8536967; ovo<D1rv37> PMID:16453884; ovo<D1rv37> PMID:12051822; 26 more
- CG17202: Mycbp<null> PMID:41325460
- ap: ap<56f>; ap<4>; ap<4> PMID:12530223
- fs(1)C5: fs(1)C5<1>
- sov: sov<1>; sov<3>; sov<2>
- f36: f36<1>
- hog: hog<1> PMID:23977313
- coq: coq<19D> (maternal effect) PMID:1551578; coq<2D> PMID:1551578; coq<31D> (maternal effect) PMID:1551578; 3 more
- snf: snf<1> PMID:2116356; snf<1> PMID:8076518; snf<e8H> PMID:1551576; 7 more
- Gpdh1: Gpdh1<A10> PMID:35536221
- mgg: mgg<8C> PMID:1551578; mgg<3X> PMID:1551578
- fs(1)BP: fs(1)BP<5>; fs(1)BP<6>; fs(1)BP<2>
- JIL-1: JIL-1<EP3657> PMID:14668387
- fs(1)C4 (female sterile (1) C4): fs(1)C4<1>
- Su(var)2-1: Su(var)2-1<ds> PMID:31950239; Su(var)2-1<ova-4> PMID:30648969; Su(var)2-1<ova-1> PMID:30648969
- l(3)mbt: l(3)mbt<unspecified> (heat sensitive) PMID:2125556
- M(2)31A: M(2)31A<3> PMID:11572985
- CG14545: bbn<null> PMID:40663062
- PCNA: PCNA<B1> PMID:10747065; PCNA<2735> PMID:10747065
- abd-A: abd-A<iab4-45> PMID:1358590
- Gasz: Gasz<KO> PMID:31123065
- srl: srl<KG08646> PMID:25071841
- sno: sno<EF531> PMID:8287794
- fs(3)A17: fs(3)A17<7-978> PMID:4363796
- CSN5: CSN5<quo-1> (germline clone) PMID:12223399; CSN5<null> (germline clone) PMID:12223399; CSN5<quo-2> PMID:12737805
- Wdr24 (WD repeat domain 24): Wdr24<1> PMID:27166823
- bam: bam<Δ86> PMID:8076518; bam<1> PMID:2279698; bam<hs.PO> PMID:9342057; 2 more
- sqh: sqh<hs.PE> PMID:8625837
- Six4: Six4<131> PMID:11470409
- fs(3)A1: fs(3)A1<1-256> PMID:4363796; fs(3)A1<unspecified> PMID:102551; fs(3)A1<1-320> PMID:4363796
- lncRNA:iab4: lncRNA:iab4<45> PMID:1358590
- stwl: stwl<6> PMID:8631271; stwl<02024> (adult stage) PMID:11940096; stwl<262708> (adult stage) PMID:11940096; 9 more
- Wnt4: Wnt4<unspecified> PMID:11970894
- bgcn: bgcn<QW34> (adult stage) PMID:1783295; bgcn<QS2> (adult stage)
- egh: egh<cm>
- tov: tov<unspecified>
- nclb (no child left behind): nclb<2> PMID:21752937; nclb<1> PMID:21752937
- loqs: loqs<f00791> PMID:15985611; loqs<f00791> PMID:15918770
- mei-P26: mei-P26<mfs2> PMID:32690584; mei-P26<fs1> PMID:12097909; mei-P26<mfs1> PMID:32690584
- tj: tj<PL3> PMID:14578908; tj<z4735> PMID:14578908; tj<PL3> (adult stage) PMID:28542174
- CG32814: eggpl<1> PMID:37603128
- qua: qua<6-396>; qua<8-1062>
- Rbfox1 (RNA-binding Fox protein 1): Rbfox1<f02600> PMID:20724451; Rbfox1<f01889> PMID:20724451
- asf1 (anti-silencing factor 1): asf1<1> (germline clone) PMID:12381660
- fs(1)56: fs(1)56<56> PMID:11156616
- Delta: Delta<9> PMID:8149916
- Nup154: Nup154<zk-1> PMID:10511559; Nup154<k07701b> PMID:10511559
- fs(1)242: fs(1)242<242> PMID:11156616
- crc: crc<MI02300-GFSTF.1> PMID:34919148
- Su(var)3-3: Su(var)3-3<ΔN> PMID:31799607
- RpL15: RpL15<unspecified> PMID:11293800
- scny: scny<roo> PMID:19217892
- cup: cup<21> PMID:15465908
- pum: pum<01688> (third instar larval stage) PMID:10471709; pum<03203> (adult stage) PMID:10471709; pum<01688> (adult stage) PMID:10471709; 9 more
- idr: idr<a.hs> PMID:9927602
- CG4045: Mettl1<KO1> PMID:39317727
- arx: arx<EY21246> PMID:23665228; arx<GS12962> PMID:23913922; arx<GS12962> PMID:23913921; 1 more
- Btk: Btk<fic-P> PMID:25803041
- cher: cher<EP3715> PMID:12885568
- SMC6: SMC6<Δ35> PMID:27288507
- Taf9: Taf9<1> PMID:10207100
- baf: baf<gfpA13T> PMID:36842139
- Vps13: Vps13<null> PMID:32994170; Vps13<c03628> PMID:32994170
- bab2 (bric a brac 2): bab2<E1> PMID:11973274; bab2<E1> PMID:7910551; bab2<E3> PMID:11973274; 3 more
- Sulf1: Sulf1<ΔP1> PMID:36897575
- Drep1: Drep1<P> PMID:12381665
- InR: InR<E19> PMID:8603594; InR<93Dj-4> PMID:8603594; InR<93Dj-1> PMID:8603594
- psq: psq<2905> PMID:8557044; psq<8109> PMID:8306882; psq<6372> PMID:8557044; 3 more
- abg: abg<7C> PMID:1551578
- neb: neb<24-O> PMID:9230081; neb<k06334> (adult stage) PMID:9152020
- fs(1)162: fs(1)162<162> PMID:11156616
- fs(1)Yb: fs(1)Yb<M104-3> PMID:10101118; fs(1)Yb<M104-3>; fs(1)Yb<M104-2>; 1 more
- vg: vg<ext1> PMID:1909676
- Octbeta2R (Octopamine beta2 receptor): Octβ2R<f05679> PMID:25353988
- Mos: Mos<unspecified> PMID:14711418
- shot: shot<3> (germline clone) PMID:14738730
- Mhc: Mhc<ifm(2)RU2-3>; Mhc<ifm(2)RU2-2>
- egl: egl<1> PMID:7835153; egl<1> PMID:8812111; egl<3e> PMID:15077115; 4 more
- egg: egg<G19561> PMID:18493619
- fs(2)A15: fs(2)A15<8-378> PMID:4363796
- shg (shotgun): shg<J2B2> (germline clone) PMID:8598295; shg<g317> (germline clone) PMID:8598295; shg<2> (germline clone) PMID:8598295; 1 more
- Rpp30: Rpp30<18.2> PMID:26471728
- tsr: tsr<ntf> (heat sensitive) PMID:11175754
- juv (juvenile): juv<10B> PMID:1551578; juv<G17> PMID:1551578; juv<5E> PMID:1551578; 3 more
- Dp1: Dp1<EP2249> PMID:15380062; Dp1<15.1> PMID:15380062
- coro: coro<ex11> PMID:15090595
- larp: larp<mtr-null> PMID:27053724
- Hcf: Hcf<HR1> PMID:22174740
- SMC5: SMC5<P7E8> PMID:27288507
- bab1: bab1<P> PMID:7601303; bab1<PR23> PMID:7910551; bab1<PR11> PMID:7910551; 6 more
- tra2: tra2<ts2> PMID:8601491
- dsx: dsx<S> PMID:8601491
- N: N<l1N-ts1> PMID:8149916
- fs(3)A10: fs(3)A10<7-508> PMID:4363796
- Sesn: Sesn<L431E> PMID:35859173
- CG43693: coch<MI01960> PMID:39965028
- cype (cyclope): cype<03771> (germline clone) PMID:11514451
- Taf1: Taf1<EP421> PMID:10655500; Taf1<XS-2232> PMID:10655500
- r: r<50f>
- CycB: CycB<2> PMID:9851980; CycB<2g>; CycB<3> PMID:9851980
- fs(3)HO5A: fs(3)HO5A<1>
- ado: adolescent<4P1> (somatic clone) PMID:1551578; adolescent<25D> (germline clone) PMID:1551578; adolescent<3B> (germline clone) PMID:1551578; 1 more
- DNaseII: DNaseII<lo> PMID:12381665
- fs(2)A17: fs(2)A17<7-1009> PMID:4363796; fs(2)A17<7-778> PMID:4363796; fs(2)A17<unspecified> PMID:102551; 4 more
- tra (transformer): tra<hs.PM> PMID:11861560
- bru1: bru1<QB> PMID:15579696; bru1<RM> PMID:11309853; bru1<PA> PMID:11309853; 1 more
- hts: hts<1> PMID:8812111
- hfp: hfp<unspecified> PMID:11879639; hfp<38> (germline clone) PMID:11879639
- Ras85D: Ras85D<05703> PMID:8978043
- stil: stil<4> PMID:9093851; stil<2> PMID:8754283; stil<5> PMID:9093851; 5 more
- Met (Methoprene-tolerant): Met<27> PMID:16204218
- Cyp6g2: Cyp6g2<KO> PMID:38741075
- sktl: sktl<Δ15> PMID:9832529
- Scox: Scox<1rev25.2> PMID:20388558
- fs(2)A18: fs(2)A18<7-467> PMID:4363796
- vret: vret<Δ1> PMID:21863019
- Myc: Myc<2> (germline clone) PMID:14724122
- mael: mael<M391> PMID:12538514
- Hrb27C: Hrb27C<k02814> (germline clone) PMID:15130489
- Cul1: Cul1<k01207> (germline clone) PMID:12737805
- tim: tim<Tag:FLAG,Tag:polyHis> PMID:32541062; tim<01> PMID:32541062
- Rap1: Rap1<rvB1> PMID:9927420
- udd: udd<0683-G4> PMID:35037046; udd<1> PMID:35037046
- tkv: tkv<S238A.ca.bam> PMID:21145463
- RanBPM: RanBPM<CB-6232-3> PMID:18762575; RanBPM<ΔN> PMID:18762575
- btz: btz<1> (cold sensitive) PMID:11481346
- fs(1)C6: fs(1)C6<1>
- par (paralog): par<X1122> (maternal effect, heat sensitive) PMID:6809528
- H: H<mutNLS3NES> PMID:38790181; H<WA> PMID:38790181
- fs(1)250: fs(1)250<250> PMID:11156616
- Shc: Shc<BG> (maternal effect) PMID:10882065
- nanos: nanos<18> PMID:9521895; nanos<18> PMID:11060247
- Lam: Lam<P> PMID:9166402; Lam<14> (pharate adult stage) PMID:15996653
- wds: wds<2> PMID:4631596; wds<1> PMID:4631596
- Ote: Ote<EMS> PMID:18410727
- Ccn: Ccn<MI03160-TG4.un> PMID:36602539
- l(2)gl: l(2)gl<ts3> PMID:10410900; l(2)gl<F311> (heat sensitive) PMID:10410900
- otu: otu<21> PMID:1737618; otu<2> PMID:7811638; otu<13> PMID:7811638; 27 more
- fs(1)260: fs(1)260<260> PMID:11156616
- pigs: pigs<1> PMID:20150280
- ovl: ovl<1>
- Wdr59: Wdr59<1> PMID:36577058
- fz2: fz2<C1> PMID:11970894
- clu: clu<d08713> PMID:19638420; clu<d08713> PMID:26035866
- mt:CoI: mt:CoI<T300I> (heat sensitive) PMID:30772175
- CSN4: CSN4<N> (germline clone) PMID:12737805; CSN4<null> (germline clone) PMID:12223399
- Lint-O (L(3)mbt interactor in ovarian somatic cells): Lint-O<KO> PMID:35993198
- Ddx1: Ddx1<AX> PMID:26433063
- jhamt: jhamt<2> PMID:25774983; jhamt<2> PMID:38741075
- PRAS40: PRAS40<KO> PMID:22264732
- l(1)2Cc: l(1)2Cc<3> (germline clone) PMID:3928431
- mam: mam<IL113> PMID:8149916
- tws: tws<v158>
- EDTP: EDTP<Δ> (germline clone) PMID:16428301
- lncRNA:flam: piRNA:flam<KG00476> PMID:17277359; piRNA:flam<BG02658> PMID:17277359; piRNA:flam<py+P> PMID:17277359
- l(1)3Eb: l(1)3Eb<8> (germline clone) PMID:2499512
- br (broad): br<rbp-1> PMID:10545465; br<BRcore.TNT.Q1.Z1.hs> (conditional cs) PMID:10545465; br<1> PMID:16204218; 2 more

Phenotype: ovary
Female gonad. It contains about 16-20 ovarioles.
Identifier: FBbt:00004865
Parent terms: is a gonad; is a female-specific anatomical entity; part of adult; part of female reproductive system
Child terms with annotated genes: ovariole (899); ovarian sheath (5)
